hypertrophic cardiomyopathy 14
Rattus norvegicus, Alliance of Genome Resources disease annotations

A familial hypertrophic cardiomyopathy that has material basis in mutation in the MYH6 gene.

Identifier: DOID:0110320
Synonyms: cardiomyopathy familial hypertrophic 14; CMH14
Parent terms: is a familial hypertrophic cardiomyopathy
Evidence codes: IEA electronic annotation

Associated genes (1):
- Myh6 (myosin heavy chain 6): implicated via orthology, IEA based on MYH6 (Hsa), Myh6 (Mmu)
